Organism: Mus musculus (genes given as human orthologs)
Source: Harmonizome dataset MPO Gene-Phenotype Associations
Set type: phenotype
Association: gene-phenotype associations from phenotyping studies of knockout mice
Measurement: association by various assays depending on phenotype

Genes (10):
CHRNA9, CHRNA10, PSAP, SLITRK6, GFI1, FGFR3, GABRB2, MYO7A, GABRA5, GABRB3

Gene list: abnormal cochlear ohc efferent innervation pattern
any changes in the morphology or number of efferent terminals, occurring as clusters, in the cochlear OHC region; normally, medial olivocochlear neurons, which are primarily found in rostral and ventral periolivary regions, project mainly to the contralateral cochlea, and terminate directly on OHCs (Mammalian Phenotype Ontology, MP_0004632)
Link: http://www.informatics.jax.org/searches/Phat.cgi?id=MP:0004632
